Organism: Homo sapiens
Source: Harmonizome dataset Sanger Dependency Map Cancer Cell Line Proteomics
Set type: cell line
Association: gene-cell line associations by differential expression of genes across cell lines
Measurement: protein expression by mass spectrometry

Higher abundance (100):
- ALOX15B (arachidonate 15-lipoxygenase type B)
- ANK2 (ankyrin 2)
- ARHGEF7 (Rho guanine nucleotide exchange factor 7)
- ARL14EP (ARF like GTPase 14 effector protein)
- ASF1B (anti-silencing function 1B histone chaperone)
- ASNS (asparagine synthetase (glutamine-hydrolyzing))
- BCAM (basal cell adhesion molecule (Lutheran blood group))
- BUB3 (BUB3 mitotic checkpoint protein)
- BUD31 (BUD31 spliceosome associated protein)
- CAB39L (calcium binding protein 39 like)
- CAMK2D (calcium/calmodulin dependent protein kinase II delta)
- CDS1 (CDP-diacylglycerol synthase 1)
- CHAMP1 (chromosome alignment maintaining phosphoprotein 1)
- CNTLN (centlein)
- COG1 (component of oligomeric golgi complex 1)
- CRYAB (crystallin alpha B)
- CSK (C-terminal Src kinase)
- CTNNBL1 (catenin beta like 1)
- DDX39B (DExD-box helicase 39B)
- DEK (DEK proto-oncogene)
- DNMT1 (DNA methyltransferase 1)
- EIF4A3 (eukaryotic translation initiation factor 4A3)
- ELF1 (E74 like ETS transcription factor 1)
- ENO2 (enolase 2)
- ESRP1 (epithelial splicing regulatory protein 1)
- FASTKD2 (FASTK mitochondrial RNA regulator 2)
- FHL1 (four and a half LIM domains 1)
- GGA2 (golgi associated, gamma adaptin ear containing, ARF binding protein 2)
- GTF2I (general transcription factor IIi)
- HELLS (helicase, lymphoid specific)
- HERC1 (HECT and RLD domain containing E3 ubiquitin protein ligase family member 1)
- HMGB2 (high mobility group box 2)
- IPO5 (importin 5)
- KCP (kielin cysteine rich BMP regulator)
- LCMT1 (leucine carboxyl methyltransferase 1)
- LDHA (lactate dehydrogenase A)
- LDHAL6B (lactate dehydrogenase A like 6B)
- LIG4 (DNA ligase 4)
- LOC102723922
- LRRC40 (leucine rich repeat containing 40)
- LRRK1 (leucine rich repeat kinase 1)
- LUC7L2 (LUC7 like 2, pre-mRNA splicing factor)
- MAP2K3 (mitogen-activated protein kinase kinase 3)
- MCM3AP (minichromosome maintenance complex component 3 associated protein)
- MCM5 (minichromosome maintenance complex component 5)
- MCM7 (minichromosome maintenance complex component 7)
- MPPE1 (metallophosphoesterase 1)
- MSH2 (mutS homolog 2)
- MSH6 (mutS homolog 6)
- NCAPD2 (non-SMC condensin I complex subunit D2)
- NCAPG (non-SMC condensin I complex subunit G)
- NIBAN2 (niban apoptosis regulator 2)
- NSUN5 (NOP2/Sun RNA methyltransferase 5)
- NUDT1 (nudix hydrolase 1)
- NUDT21 (nudix hydrolase 21)
- OAS3 (2'-5'-oligoadenylate synthetase 3)
- PARP1 (poly(ADP-ribose) polymerase 1)
- PCNA (proliferating cell nuclear antigen)
- PCNT (pericentrin)
- PDCD4 (programmed cell death 4)
- PEX6 (peroxisomal biogenesis factor 6)
- PHYKPL (5-phosphohydroxy-L-lysine phospho-lyase)
- PNRC1 (proline rich nuclear receptor coactivator 1)
- PPIP5K2 (diphosphoinositol pentakisphosphate kinase 2)
- PSMB8 (proteasome 20S subunit beta 8)
- PSMB9 (proteasome 20S subunit beta 9)
- RAN (RAN, member RAS oncogene family)
- RANBP6 (RAN binding protein 6)
- RAPGEF2 (Rap guanine nucleotide exchange factor 2)
- RBM38 (RNA binding motif protein 38)
- RCC2 (regulator of chromosome condensation 2)
- RFC3 (replication factor C subunit 3)
- RFC5 (replication factor C subunit 5)
- RNASEH2A (ribonuclease H2 subunit A)
- RNASEH2C (ribonuclease H2 subunit C)
- RPL18A (ribosomal protein L18a)
- RPS10 (ribosomal protein S10)
- RPS15A (ribosomal protein S15a)
- RPS3 (ribosomal protein S3)
- RRM1 (ribonucleotide reductase catalytic subunit M1)
- RRM2 (ribonucleotide reductase regulatory subunit M2)
- SET (SET nuclear proto-oncogene)
- SLBP (stem-loop histone mRNA binding protein)
- SNRPE (small nuclear ribonucleoprotein polypeptide E)
- SSRP1 (structure specific recognition protein 1)
- STK38 (serine/threonine kinase 38)
- STK4 (serine/threonine kinase 4)
- STRBP (spermatid perinuclear RNA binding protein)
- SUPT16H (SPT16 homolog, facilitates chromatin remodeling subunit)
- TOP1 (DNA topoisomerase I)
- TOP2B (DNA topoisomerase II beta)
- TPP2 (tripeptidyl peptidase 2)
- TRMT6 (tRNA methyltransferase 6 non-catalytic subunit)
- TYMS (thymidylate synthetase)
- UBE2D3 (ubiquitin conjugating enzyme E2 D3)
- UBE2E1 (ubiquitin conjugating enzyme E2 E1)
- UBE2I (ubiquitin conjugating enzyme E2 I)
- UHRF1 (ubiquitin like with PHD and ring finger domains 1)
- USP11 (ubiquitin specific peptidase 11)
- VRK1 (VRK serine/threonine kinase 1)

Lower abundance (98):
- A2M (alpha-2-macroglobulin)
- ABHD12 (abhydrolase domain containing 12, lysophospholipase)
- ACADVL (acyl-CoA dehydrogenase very long chain)
- ACAT1 (acetyl-CoA acetyltransferase 1)
- ACO2 (aconitase 2)
- AHCTF1 (AT-hook containing transcription factor 1)
- ALG5 (ALG5 dolichyl-phosphate beta-glucosyltransferase)
- ARL1 (ARF like GTPase 1)
- ATP4A (ATPase H+/K+ transporting subunit alpha)
- ATXN2 (ataxin 2)
- AUH (AU RNA binding methylglutaconyl-CoA hydratase)
- AUP1 (AUP1 lipid droplet regulating VLDL assembly factor)
- BCAP31 (B cell receptor associated protein 31)
- BIN1 (bridging integrator 1)
- CHD6 (chromodomain helicase DNA binding protein 6)
- CHID1 (chitinase domain containing 1)
- CIP2A (cellular inhibitor of PP2A)
- CLCC1 (chloride channel CLIC like 1)
- CNST (consortin, connexin sorting protein)
- COA6 (cytochrome c oxidase assembly factor 6)
- COX5B (cytochrome c oxidase subunit 5B)
- DEF6 (DEF6 guanine nucleotide exchange factor)
- DNAJC10 (DnaJ heat shock protein family (Hsp40) member C10)
- DNMT3A (DNA methyltransferase 3 alpha)
- DYNC1LI2 (dynein cytoplasmic 1 light intermediate chain 2)
- EMC6 (ER membrane protein complex subunit 6)
- EMC7 (ER membrane protein complex subunit 7)
- EMC8 (ER membrane protein complex subunit 8)
- EMD (emerin)
- EML2 (EMAP like 2)
- ENAH (ENAH actin regulator)
- ERCC6 (ERCC excision repair 6, chromatin remodeling factor)
- ETHE1 (ETHE1 persulfide dioxygenase)
- FH (fumarate hydratase)
- FKBP2 (FKBP prolyl isomerase 2)
- GADD45GIP1 (GADD45G interacting protein 1)
- GOLGA2 (golgin A2)
- GPD2 (glycerol-3-phosphate dehydrogenase 2)
- GSTM2 (glutathione S-transferase mu 2)
- HECTD3 (HECT domain E3 ubiquitin protein ligase 3)
- HEXA (hexosaminidase subunit alpha)
- HLTF (helicase like transcription factor)
- HOOK3 (hook microtubule tethering protein 3)
- HSDL2 (hydroxysteroid dehydrogenase like 2)
- HSPA5 (heat shock protein family A (Hsp70) member 5)
- HYCC1 (hyccin PI4KA lipid kinase complex subunit 1)
- ISG20L2 (interferon stimulated exonuclease gene 20 like 2)
- ITGB1 (integrin subunit beta 1)
- ITGB6 (integrin subunit beta 6)
- KTN1 (kinectin 1)
- LHPP (phospholysine phosphohistidine inorganic pyrophosphate phosphatase)
- LIMD1 (LIM domain containing 1)
- LOC100131795
- LOC105371745
- MAP3K20 (mitogen-activated protein kinase kinase kinase 20)
- MCEE (methylmalonyl-CoA epimerase)
- MECP2 (methyl-CpG binding protein 2)
- MIA3 (MIA SH3 domain ER export factor 3)
- MLLT1 (MLLT1 super elongation complex subunit)
- MRPL1 (mitochondrial ribosomal protein L1)
- MRPL13 (mitochondrial ribosomal protein L13)
- MRPL24 (mitochondrial ribosomal protein L24)
- MRPL30 (mitochondrial ribosomal protein L30)
- MRPL40 (mitochondrial ribosomal protein L40)
- MRPL54 (mitochondrial ribosomal protein L54)
- MRPS18A (mitochondrial ribosomal protein S18A)
- NCSTN (nicastrin)
- NDUFA8 (NADH:ubiquinone oxidoreductase subunit A8)
- NIPSNAP1 (nipsnap homolog 1)
- PFN2 (profilin 2)
- PLP2 (proteolipid protein 2)
- PRDM10 (PR/SET domain 10)
- PRDX5 (peroxiredoxin 5)
- PRRC1 (proline rich coiled-coil 1)
- PTMS (parathymosin)
- PTRH1 (peptidyl-tRNA hydrolase 1 homolog)
- PTTG1IP (PTTG1 interacting protein)
- RAB18 (RAB18, member RAS oncogene family)
- SCFD2 (sec1 family domain containing 2)
- SLC25A13 (solute carrier family 25 member 13)
- STX12 (syntaxin 12)
- STX3 (syntaxin 3)
- STX6 (syntaxin 6)
- SYNJ2BP (synaptojanin 2 binding protein)
- SYNRG (synergin gamma)
- TCF20 (transcription factor 20)
- TMEM214 (transmembrane protein 214)
- TMEM245 (transmembrane protein 245)
- TOR1AIP1 (torsin 1A interacting protein 1)
- UBA7 (ubiquitin like modifier activating enzyme 7)
- UBE4B (ubiquitination factor E4B)
- USO1 (USO1 vesicle transport factor)
- USP16 (ubiquitin specific peptidase 16)
- WDR44 (WD repeat domain 44)
- YIPF4 (Yip1 domain family member 4)
- YME1L1 (YME1 like 1 ATPase)
- ZDHHC5 (zDHHC palmitoyltransferase 5)
- ZNF638 (zinc finger protein 638)

Gene list: KARPAS-231
cell line derived from B-Lymphoblastic Leukemia Tumour (Cell Model Passports, SIDM01017)
Link: https://cellmodelpassports.sanger.ac.uk/passports/SIDM01017
